Organism: Homo sapiens
Source: Human Phenotype Ontology gene annotations

Genes with this phenotype in their diseases (4):
- AKT1 (AKT serine/threonine kinase 1): Proteus syndrome (OMIM:176920)
- KRT14 (keratin 14): Autosomal dominant generalized epidermolysis bullosa simplex, severe form (ORPHA:79396, occasional)
- KRT5 (keratin 5): Autosomal dominant generalized epidermolysis bullosa simplex, severe form (ORPHA:79396, occasional)
- USP9X (ubiquitin specific peptidase 9 X-linked): X-linked female restricted facial dysmorphism-short stature-choanal atresia-intellectual disability (ORPHA:480880, frequent)

Phenotype: Depigmentation/hyperpigmentation of skin
Identifier: HP:0007483
Parent terms: is a Abnormal skin pigmentation
